protein export from nucleus
Candida tropicalis MYA-3404, Gene Ontology annotations

The directed movement of a protein from the nucleus into the cytoplasm.

Identifier: GO:0006611
Synonyms: protein export from cell nucleus; protein export out of nucleus; protein transport from nucleus to cytoplasm; protein-nucleus export
Parent terms: is a intracellular protein transport; is a nuclear export
Aspect: biological process
Evidence codes: IEA electronic annotation

Genes annotated directly (3):
- CRM1 (exportin): acts upstream of or within, IEA
- CTRG_00357 (uncharacterized protein): acts upstream of or within, IEA
- CTRG_05713 (uncharacterized protein): acts upstream of or within, IEA
